Gene set: MP:0002972 abnormal cardiac muscle contractility
Species: Mus musculus
Database: Enrichr library MGI Mammalian Phenotype 2017
Set type: genes associated with a phenotype

Genes (24):
- Pdlim5 (PDZ and LIM domain 5)
- Atp1a2 (ATPase, Na+/K+ transporting, alpha 2 polypeptide)
- Rrad (Ras-related associated with diabetes)
- Icam1 (intercellular adhesion molecule 1)
- Ncf1 (neutrophil cytosolic factor 1)
- Gja1 (gap junction protein, alpha 1)
- Scn5a (sodium channel, voltage-gated, type V, alpha)
- Ttn (titin)
- Hmox1 (heme oxygenase 1)
- Mtmr14 (myotubularin related protein 14)
- Mybpc3 (myosin binding protein C, cardiac)
- Xirp1 (xin actin-binding repeat containing 1)
- Tmod1 (tropomodulin 1)
- Prkca (protein kinase C, alpha)
- Prkg1 (protein kinase, cGMP-dependent, type I)
- Pla2g5 (phospholipase A2, group V)
- Pdcd1 (programmed cell death 1)
- Pla2g10 (phospholipase A2, group X)
- Tnnt2 (troponin T2, cardiac)
- Jup (junction plakoglobin)
- Cacna1c (calcium channel, voltage-dependent, L type, alpha 1C subunit)
- INS
- Ryr2 (ryanodine receptor 2, cardiac)
- Trim54 (tripartite motif-containing 54)
